Organism: Homo sapiens
Source: Harmonizome dataset HMDB Metabolites of Enzymes
Set type: metabolite
Association: protein-metabolite associations by manual literature curation
Measurement: association by literature curation

Genes (34):
SLC27A1 LIPC CPT2 MOGAT3 APOE APOC3 LIPF MOGAT1 DGAT2 MOGAT2 PNLIPRP2 LIPG P4HB APOA5 CES1 LIPA CPT1B LIPE PNLIPRP1 APOA1 CD36 MGLL APOB CPT1A CETP
DGAT1 MTTP APOA4 LPL PLB1 PNPLA4 PNLIP PNPLA3 CEL

Gene list: TG(20:3(5Z,8Z,11Z)/20:1(11Z)/22:5(7Z,10Z,13Z,16Z,19Z))
Link: http://www.hmdb.ca/metabolites/HMDB51082
